# N-acetyllactosaminide beta-1,3-N-acetylglucosaminyltransferase activity

Organism: Homo sapiens
Source: Gene Ontology annotations
Aspect: molecular function
Evidence codes: EXP inferred from experiment; IBA biological aspect of ancestor; IDA direct assay; IEA electronic annotation; TAS traceable author statement

Catalysis of the reaction: a beta-D-galactosyl-(1->4)-N-acetyl-beta-D-glucosaminyl derivative + UDP-N-acetyl-alpha-D-glucosamine = an N-acetyl-beta-D-glucosaminyl-(1->3)-beta-D-galactosyl-(1->4)-N-acetyl-beta-D-glucosaminyl derivative + H+ + UDP.

Genes annotated directly (6):
- B4GAT1 (beta-1,4-glucuronyltransferase 1): enables, IDA PMID:14706853; TAS
- B3GNT3 (UDP-GlcNAc:betaGal beta-1,3-N-acetylglucosaminyltransferase 3): enables, IDA PMID:11042166; IDA PMID:14706853; TAS; IEA; 1 more
- B3GNT2 (UDP-GlcNAc:betaGal beta-1,3-N-acetylglucosaminyltransferase 2): enables, IDA PMID:11042166; IDA PMID:14706853; IDA PMID:18826941; IDA PMID:25279697; 4 more
- B3GNT7 (UDP-GlcNAc:betaGal beta-1,3-N-acetylglucosaminyltransferase 7): enables, IDA (part of keratan sulfate proteoglycan biosynthetic process) PMID:14706853; IDA (part of keratan sulfate proteoglycan biosynthetic process) PMID:17690104; TAS
- B3GNT8 (UDP-GlcNAc:betaGal beta-1,3-N-acetylglucosaminyltransferase 8): enables, IDA PMID:15620693; EXP PMID:15917431; IDA PMID:18826941; IEA
- B3GNT4 (UDP-GlcNAc:betaGal beta-1,3-N-acetylglucosaminyltransferase 4): enables, IDA PMID:11042166; IDA PMID:14706853; TAS; IEA; 1 more

Shown not to apply (1):
- B4GAT1 : enables, IDA PMID:25279697; IDA PMID:25279699

Identifier: GO:0008532
Parent terms: is a acetylglucosaminyltransferase activity
